Relations of Homo sapiens FBXW4 in curated interaction databases, through Pathway Commons

FBXW4 interacts with A2M (BioGRID) [PMID 21163940]; ANKRD39 (BioGRID) [PMID 33961781]; ATP5PD (BioGRID) [PMID 23658844]; CCDC8 (BioGRID) [PMID 31343991]; CCT2 (IntAct/BioGRID) [PMID 23658844, 26186194, 28514442, 33961781]; CCT3 (IntAct/BioGRID) [PMID 23658844, 26186194, 28514442, 33961781]; CCT4 (IntAct/BioGRID) [PMID 23658844, 26186194, 28514442, 33961781]; CCT5 (IntAct/BioGRID) [PMID 23658844, 26186194, 28514442, 33961781]; CCT6A (IntAct/BioGRID) [PMID 26186194, 28514442, 33961781]; CCT6B (IntAct/BioGRID) [PMID 26186194, 28514442, 33961781]; CCT7 (IntAct/BioGRID) [PMID 23658844, 26186194, 28514442, 33961781]; CCT8 (IntAct/BioGRID) [PMID 23658844, 26186194, 28514442, 33961781]; CDC37 (IntAct/BioGRID) [PMID 21163940]; COPS2 (BioGRID) [PMID 23658844]; COPS3 (BioGRID) [PMID 23658844]; COPS4 (BioGRID) [PMID 23658844]; COPS5 (BioGRID) [PMID 23658844]; COPS6 (IntAct/BioGRID) [PMID 21145461, 23658844]; COPS7A (BioGRID) [PMID 23658844]; COPS7B (BioGRID) [PMID 23658844]; COPS8 (BioGRID) [PMID 23658844]; CUL1 (IntAct/BioGRID/HPRD) [PMID 14603323, 23658844, 25143387, 25515538, 29103612]; CUL4A (BioGRID) [PMID 30945288]; DCTN1 (BioGRID) [PMID 23658844]; DDX5 (BioGRID) [PMID 23658844].
FBXW4 interacts with DHX9 (BioGRID) [PMID 23658844]; ECSIT (IntAct/BioGRID) [PMID 21163940]; GPS1 (BioGRID) [PMID 23658844]; HNRNPR (BioGRID) [PMID 23658844]; LCOR (IntAct) [PMID 35914814]; MAST1 (IntAct/BioGRID) [PMID 21163940]; MCM4 (BioGRID) [PMID 23658844]; NLK (BioGRID) [PMID 18765672]; NUP205 (BioGRID) [PMID 23658844]; PDCL (IntAct/BioGRID) [PMID 26186194, 28514442, 33961781]; PDCL3 (IntAct/BioGRID) [PMID 26186194, 28514442, 33961781]; PDRG1 (IntAct/BioGRID) [PMID 26186194, 28514442, 33961781]; PFDN1 (BioGRID) [PMID 23658844]; PFDN2 (BioGRID) [PMID 33961781]; PFDN5 (BioGRID) [PMID 26186194, 33961781]; PPP2R1A (BioGRID) [PMID 23658844]; PPP2R1B (BioGRID) [PMID 23658844]; PRKN (IntAct) [PMID 32814053]; PSMA2 (BioGRID) [PMID 23658844]; RCAN1 (BioGRID) [PMID 18575781]; REST (BioGRID) [PMID 18354482]; RIGI (BioGRID) [PMID 32513696]; RNF32 (IntAct/BioGRID) [PMID 21163940]; RUVBL1 (BioGRID) [PMID 23658844]; SEMG1 (BioGRID) [PMID 23658844].
FBXW4 interacts with SKIC2 (BioGRID) [PMID 23658844]; SKP1 (IntAct/DIP/BioGRID) [PMID 20596027, 22388891, 22632967, 23658844, 27705803, 33961781]; SLC25A11 (BioGRID) [PMID 23658844]; SLX4IP (IntAct/BioGRID) [PMID 19596235]; SUPT6H (IntAct/BioGRID) [PMID 28514442]; TCP1 (IntAct/BioGRID) [PMID 23658844, 26186194, 28514442, 33961781]; TXNDC9 (IntAct/BioGRID) [PMID 26186194, 28514442, 33961781]; YWHAH (BioGRID) [PMID 23658844]; ZRANB1 (BioGRID) [PMID 35944360].
FBXW4 is in a complex with CUL1 (IntAct) [PMID 10471509, 14681455, 15520277, 34445249, 35414786]; RBX1 (IntAct) [PMID 10471509, 14681455, 15520277, 34445249, 35414786]; SKP1 (IntAct) [PMID 10471509, 14681455, 15520277, 34445249, 35414786].